NUDT12
Homo sapiens, miEAA, miRTarBase mature

microRNAs (7):
- hsa-miR-181a-5p
- hsa-miR-33a-3p
- hsa-miR-3646
- hsa-miR-3662
- hsa-miR-4307
- hsa-miR-4698
- hsa-miR-4719
